# regulation of synaptic vesicle recycling

Organism: Homo sapiens
Source: Gene Ontology annotations
Aspect: biological process
Evidence codes: NAS non-traceable author statement; TAS traceable author statement

Any process that modulates the frequency, rate or extent of synaptic vesicle recycling.

Genes annotated directly (2):
- CDK5 (cyclin dependent kinase 5): involved in, NAS PMID:22745285
- SNCA (synuclein alpha): involved in, TAS PMID:23983262

Further genes annotated to more specific terms (26):
SLC17A7, LRRK2, PRKN, ACTB, SYT7, PARK7, ABCA13, OPHN1, AP2M1, CALM3, SNX9, ROCK1, PPP3CC, ACTG1, PPP3CB, TOR1A, PIP5K1C, RAC1, SYT11, NLGN1, ARPC3, GRIPAP1, PLAA, STX1B, DGKQ,
MYLK

Identifier: GO:1903421
Parent terms: is a regulation of transport
Regulates: regulates synaptic vesicle recycling
Child terms with annotated genes: regulation of recycling endosome localization within postsynapse (1); regulation of synaptic vesicle endocytosis (23); negative regulation of synaptic vesicle recycling (1); positive regulation of synaptic vesicle recycling (7)
